positive regulation of receptor-mediated endocytosis
Drosophila melanogaster, Gene Ontology annotations

Any process that activates or increases the frequency, rate or extent of receptor mediated endocytosis, the uptake of external materials by cells, utilizing receptors to ensure specificity of transport.

Identifier: GO:0048260
Synonyms: positive regulation of receptor mediated endocytosis; up regulation of receptor mediated endocytosis; up-regulation of receptor mediated endocytosis; upregulation of receptor mediated endocytosis
Parent terms: is a positive regulation of endocytosis; is a regulation of receptor-mediated endocytosis
Regulates: positively regulates receptor-mediated endocytosis
Child terms with annotated genes: positive regulation of receptor internalization (5); positive regulation of clathrin-dependent endocytosis (6)
Aspect: biological process
Evidence codes: IEA electronic annotation; IGI genetic interaction; IMP mutant phenotype

Genes annotated directly (10):
- Cbl (Cbl proto-oncogene): involved in, IMP PMID:16054027; IGI with shi PMID:16844358; IMP PMID:21340027
- cindr (CIN85 and CD2AP related): involved in, IGI with mim PMID:20385776
- Cortactin (cortactin): involved in, IGI with mim PMID:20385776
- drk (downstream of receptor kinase): involved in, IGI with Cbl PMID:21340027
- Gprk2 (G protein-coupled receptor kinase 2): involved in, IMP PMID:19850026
- krz (kurtz): involved in, IMP PMID:19850026
- Nedd4 (Nedd4): involved in, IEA
- Smurf (SMAD specific E3 ubiquitin protein ligase): involved in, IMP PMID:29438012; IEA
- spri (sprint): involved in, IMP PMID:16054027
- Uvrag (UV-resistance associated gene): involved in, IMP PMID:21729695

Further genes annotated to more specific terms (10):
PICK1, inaC, lap, Pkc53E, spartin, Graf, norpA, Cad99C, comm, BicD
